Gene list: KARPAS299
Species: Homo sapiens
Database: Harmonizome dataset CCLE Cell Line Gene CNV Profiles
Set type: cell line
Association: gene-cell line associations by copy number variation of gene across cell lines
Measurement: copy number variation by microarray

High copy number (665):
MIR603, PTF1A, MSRB2, ARMC3, C10orf67, OTUD1, HDGFL3, SPAG6, LOC100499489, COMMD3, SLX4, DNASE1, ANP32E, VPS45, PLEKHO1, PRPF3, CIART, C1orf54, CA14, APH1A, MRPS21, NEBL-AS1, NEBL, COMMD3-BMI1, SSTR5-AS1,
SOX8, BMI1, C1QTNF8, SSTR5, LMF1, CRAMP1, TPSB2, TPSD1, UBE2I, GNPTG, TSR3, BAIAP3, UNKL, TPSAB1, TPSG1, CACNA1H, EMP3, PLA2G4C, PNMA8B, CABP5, ODAD1, TMEM143, SELENOW, ZNF114, ELSPBP1,
TPRX1, SNAR-C3, SNAR-C4, CRX, PNMA8A, CCDC8, SULT2A1, EHD2, BSPH1, CARD8-AS1, SNAR-A1, SNAR-A12, SNAR-C2, SNAR-C1, SNAR-A13, SNAR-A2, SNAR-C5, LIG1, MIR3177, JPT2, UQCC4, TMEM204, CCDC154, CLCN7, IFT140,
PTX4, MEFV, OR1F2P, ZNF200, OR1F1, ZNF174, ZSCAN32, MTRNR2L4, OR2C1, PRSS27, NLRC3, ZNF597, NAA60, C16orf90, ZNF75A, TIGD7, LINC00921, ZNF263, IFT38, SRRM2-AS1, ELOB, SRRM2, MPG, DNAAF8, SEPTIN12,
SMIM22, ZNF500, NUDT16L1, ROGDI, ANKS3, GLYR1, UBN1, MGRN1, DNAJA3, UBALD1, CDIP1, C16orf96, ADCY9, HMOX2, NMRAL1, PAM16, VASN, CORO7-PAM16, CORO7, NR3C2, CREBBP, GLIS2, LOC100507501, TFAP4, SRL,
LOC100190986, NPIPB3, SMG1P3, SLC7A5P2, LYRM1, THUMPD1, UMOD, GP2, PDILT, ZNF229, SPSB3, NUBP2, IGFALS, NME3, MRPS34, EME2, MAPK8IP3, RPUSD1, MIR662, CHTF18, GNG13, PRR25, TRAP1, ANTKMT, HAGHL,
CCDC78, CIAO3, METRN, MIR4516, TRAF7, ECI1, MIR1225, SNORD60, PGP, DNASE1L2, MIR3180-5, PKD1, CASKIN1, BRICD5, E4F1, MLST8, RAB26, NAPA-AS1, FKRP, TMEM160, GNG8, PTGIR, NPAS1, PRKD2, MIR320E,
DACT3-AS1, KPTN, STRN4, ARHGAP35, DACT3, CALM3, NAPA, MIR3191, BBC3, ZC3H4, MIR3190, C5AR1, SNAR-E, BICRA, PPP5D1P, INAFM1, CCDC9, ZNF541, C5AR2, SLC1A5, MEIS3, DHX34, CARD8, SAE1, AP2S1,
FBXL16, GRIN2A, MCRIP2, WFIKKN1, METTL26, WDR90, STUB1, WDR24, RHBDL1, RHOT2, JMJD8, ZNF235, ZNF112, ZNF227, ZNF233, PPL, TELO2, MIR3178, RNPS1, MIR940, MIR3677, MIR4717, TEDC2, AMDHD2, ATP6V0C,
TBC1D24, NTN3, CEMP1, CCNF, ABCA17P, ABCA3, ERCC4, PPP5C, ECM1, FALEC, ZSCAN10, TARS2, ZNF205-AS1, ZNF213, ZNF205, RPRD2, PRSS21, PRSS33, PRSS30P, ZG16B, PRSS41, PRSS22, KNOP1, CCP110, VPS35L,
POLR3K, GPRC5B, NAGPA-AS1, ZKSCAN2, METTL9, IGSF6, SNX29P1, PARN, BFAR, PLA2G10, CRABP2, FLYWCH2, FLYWCH1, KREMEN2, PKMYT1, GREP1, PAQR4, SNORA64, RPS2, SNORA10, SNORA78, SNHG9, NDUFB10, NPW, ZNF598,
MSRB1, NTHL1, RPL3L, NHERF2, SYNGR3, GFER, NOXO1, FAHD1, TSC2, HS3ST6, HAGH, TBL3, RNF151, MEIOB, LINC00254, MIR193B, MIR365A, MRTFB, PIP4K2A, MSLN, ARL6IP1, MIR4718, FLJ42627, LOC652276, SMG1,
CARHSP1, NAGPA, RGS11, ARHGDIG, SEC14L5, FAM234A, MRPL24, ISG20L2, METTL25B, HDGF, PIGQ, NHLRC4, PRR35, MIR3176, CAPN15, LINC00235, MIR5587, LOC646268, FCRL1, CD5L, PEAR1, NTRK1, ARHGEF11, MIR765, LRRC71,
SH2D2A, INSRR, ETV3L, ETV3, CYCSP52, KIRREL1, NES, BCAN, IQCK, GGA2, PALB2, EARS2, NDUFAB1, COG7, UBFD1, DCTN5, PLK1, ERN2, CHP2, SLC8A2, HIF3A, IGFL3, IGFL2, DKFZP434J0226, NANOS2,
IGFL1, IGFL4, NOVA2, PGLYRP1, MIR769, CCDC61, ANKS4B, ABCA15P, LDAF1, CRYM, ZP2, DNAH3, EMP2, ATF7IP2, GDE1, TMC5, TEKT5, ALG1, EEF2KMT, C16orf89, LUC7L, LCMT1, LOC554206, LCMT1-AS2, AQP8,
CLDN6, CLDN9, TNFRSF12A, HCFC1R1, MMP25, BICDL2, IL32, THOC6, LOC100128770, MCL1, ADAMTSL4, MIR4257, RBBP6, GPR139, FCRL5, FCRL4, FCRL2, FCRL3, PRCC, SCNN1B, NTAN1, USP31, XYLT1, FLJ21408, GPR4,
EML2, EML2-AS1, MIR330, RRN3, SNRNP25, KDM8, NSMCE1, CD1A, CD1C, CD1D, RHBDF1, OTOA, DCUN1D3, LOC81691, ACSM3, ERI2, ACSM5, RSPH6A, DMPK, QPCTL, SNRPD2, LOC388553, SIX5, DMWD, FBXO46,
MIR642A, MIR642B, GIPR, LITAF, RSL1D1, GSPT1, TNFRSF17, RPS15A, PMM2, HAPSTR1, TMEM186, AXIN1, LOC100134368, PGAP6, DECR2, NME4, PDIA2, RAB11FIP3, RAB40C, ABAT, SCNN1G, ABCC6P2, NBPF10, FLG, FLG2,
ENSA, GOLPH3L, SYMPK, FOXA3, IRF2BP1, MYPOP, SYT17, CLEC19A, TVP23A, NUBP1, TNP2, PRM3, PRM1, PRM2, RMI2, DEXI, CIITA, ARHGAP17, SHISA9, SOCS1, NPRL3, CLEC16A, CACNG3, MIR3180-4, C16orf82,
ACSM2A, HS3ST2, ACSM2B, ACSM1, SLC5A11, TNRC6A, MRPL28, TXNDC11, SNN, CPPED1, TMC7, COQ7, ITPRIPL2, HBA2, HBQ1, HBM, HBA1, METTL22, TMEM114, RPTN, TCHHL1, S100A11, TCHH, HRNR, HJV,
CDR2, UQCRC2, PDZD9, S100A10, C2CD4D, THEM4, LOC100132111, THEM5, LINGO4, RORC, ERVK13-1, KCTD5, RRN3P1, PRKCB, NOMO1, PDPK1, TXNIP, MIR554, TUFT1, CGN, TDRKH, RIIAD1, OAZ3, MRPL9, SNORD23,
NOP53, NPIPA1, BCAR4, EEF2K, VWA3A, MOSMO, HS3ST4, RMND5A, RNF103-CHMP3, ANKRD34A, POLR3GL, LIX1L, MIR484, NDE1, ABCC1, ZC3H7A, CELF3, USP7, SNX27, CEP20, MARF1, PPM1N, VASP, FOSB, RTN2,
OPA3, MLLT11, CDC42SE1, C1orf56, TIPE2, SEMA6C, LYSMD1, GABPB2, SELENBP1, SETDB1, PSMB4, TNFAIP8L2-SCNM1, SCNM1, NOMO2, POGZ, RPS6KA2, ERCC1, POLR1G, ZNF180, KLC3, ERCC2, CERS2, ANXA9, MINDY1, BNIPL,
PRUNE1, VPS72, TMOD4, RFX5, PI4KB, ZNF687, PSMD4, PIP5K1A, ABCC6P1, ZNF488, ABCC6, FRMPD2B, MARK4, EXOC3L2, BLOC1S3, CKM, CEACAM20, MPV17L, PPP1R13L, CTSK, CLASRP, PPP1R37, ZNF296, GEMIN7, TRAPPC6A,
NKPD1, CEACAM22P, BMERB1, GDF2, GDF10, RBP3, CTSS, HORMAD1, POLR3E, IGSF23, TP53TG3D, RELB, APOC4-APOC2, APOC4, APOC1P1, APOC2, CLPTM1, PDXDC1, MIR4531, MYH11, SNX29, APOC1, PVR, PKD1P1, APOE,
CEACAM19, CEACAM16, HBZ, NECTIN2, TOMM40, BCAM, CBLC, BCL3, OTOAP1, RRN3P3, SMG1P1, NPIPB5, MIR5087, GJA8, GJA5, NOTCH2NLA, GPHRB, H3C13, FCGR1A, ARNT, PDIA3P1, CHD1L, ACP6, BCL9, H2BC20P,
MTMR11, SF3B4, PRKAB2, LINC00624, FMO5, OTUD7B, LOC728989, H2AC20, H2AC21, H2BC21, NOMO3, HYDIN2, SV2A, BOLA1, RGPD4

Low copy number (1383):
SORBS1, NLRP7, MIR9-1HG, MIR9-1, TTC24, NAXE, GPATCH4, RHBG, HAPLN2, TSACC, BGLAP, PAQR6, CCT3, VHLL, SMG5, GLMP, TMEM79, MEF2D, CRNN, LCE5A, CRCT1, OR10K2, CD1B, OR6K6, OR6N2,
OR6N1, OR6K2, OR6K3, OR10Z1, OR10X1, OR6P1, RPS27, SLC39A1, RAB13, JTB, CRTC2, CREB3L4, CFAP141, MIR190B, LTAP1, HAX1, IL6R, DENND4B, SLC27A3, GATAD2B, S100A13, S100A14, S100A16, S100A1, CHTOP,
ILF2, S100A5, S100A4, S100A6, S100A3, S100A2, NPR1, SPRR2G, SPRR2F, SPRR2C, SPRR3, LORICRIN, LELP1, SPRR4, PRR9, SPRR1A, SPRR1B, SPRR2E, SPRR2D, SPRR2A, SPRR2B, PGLYRP3, PGLYRP4, S100A7, S100A7P3,
S100A7A, LCE6A, SMCP, S100A8, IVL, LCE1B, LCE1A, S100A12, LCE1C, AQP10, ATP8B2, PMF1, PMF1-BGLAP, IQGAP3, ADAMTS7P1, GOLGA6L10, IFI16, NCSTN, CASQ1, CADM3-AS1, ACKR1, CADM3, AIM2, NHLH1, CRP,
VSIG8, DCAF8, SUMO1P3, PEA15, OR10J1, ATP1A2, FCER1G, ITLN2, TOMM40L, MIR5187, APOA2, ADAMTS4, NDUFS2, NR1I3, PCP4L1, ITLN1, DUSP23, CFAP45, NIT1, KLHDC9, B4GALT3, PFDN2, UFC1, ARHGAP30, USF1,
NECTIN4, DEDD, USP21, PPOX, TSTD1, LY9, KCNJ10, PIGM, SLAMF7, OR10J3, LINC01133, PEX19, OR10J5, APCS, LCE2D, LCE3A, LCE4A, LCE1F, LCE2A, KPRP, MNDA, OR10T2, CD1E, OR10R2, OR10K1,
SLC25A44, SEMA4A, TPM3, OR6Y1, UBAP2L, F11R, TMEM86B, PPP6R1, HSPBP1, BRSK1, PTPRH, ITGAE, SSC5D, SBK2, SBK3, ZNF628, ZNF784, NAT14, SHISA7, ISOC2, ZNF865, ZNF524, ZNF579, FIZ1, IL11,
KMT5C, COX6B2, GARIN5B, TMEM190, POU5F1P4, EPS8L1, PPP1R12C, NUP210L, CD84, COPA, SLAMF6, IGSF8, KCNJ9, FCRL6, IGSF9, TAGLN2, SPTA1, PYHIN1, FCER1A, CRSP8P, LCE3D, SCARNA4, SNORA80E, RXFP4, RIT1,
SYT11, KHDC4, ARHGEF2, SSR2, MIR555, RUSC1-AS1, RUSC1, CLK2, ENTREP3, SCAMP3, FDPS, PKLR, HCN3, ZC3H18, SNAPIN, MSTO1, TMEM150B, DNAAF3, SYT5, CHRNB2, MIR372, MIR373, MIR371B, MIR371A, VSTM1,
TFPT, TTYH1, LENG8, CDC42EP5, LILRB5, LILRA4, LENG9, LAIR1, KIR3DX1, LAIR2, LILRP2, TSEN34, LILRB1, LILRA2, LILRA1, PRPF31, CNOT3, LENG1, MIR522, MIR521-1, MIR519A1, MIR527, MIR520H, MIR516A1, MIR518E,
MIR516B1, MIR518A2, MIR517C, UBE2S, EPN1, CCDC106, ZNF581, ZNF580, RPL28, TMEM238, YY1AP1, KRTCAP2, MIR92B, MUC1, THBS3, MTX1, PMVK, TRIM46, CKS1B, MIR4258, PYGO2, PBXIP1, SHC1, ZBTB7B, ADAM15,
DCST1, EFNA4, EFNA3, LOC100505666, DCST2, GON4L, ASH1L-AS1, TNNI3, TARM1, NCR1, FCAR, SLAMF1, SNHG28, SLAMF8, SLAMF9, LCE2B, EFNA1, NLRP4, UBQLN4, MEX3A, RAB25, LAMTOR2, LCE3E, ASH1L, KIR2DL3,
NLRP13, RASIP1, MAMSTR, FUT1, IZUMO1, MIR4749, PTOV1, MIR4751, FGF21, PTOV1-AS1, ADM5, CPT1C, MIR5088, PRMT1, BCL2L12, IRF3, SCAF1, RCN3, NOSIP, RRAS, PRRG2, PRR12, SHE, UBE2Q1, TDRD10,
CACNG6, MIR4752, LILRB2, NLRP12, MYADM, OSCAR, NDUFA3, MBOAT7, HNRNPA1P10, TMC4, MIR516B2, MIR526A2, MIR519B, MIR523, MIR525, MIR520C, MIR520A, MIR521-2, MIR519D, MIR526A1, MIR524, MIR520F, MIR517A, MIR520B, MIR518C,
MIR518B, MIR518F, MIR526B, MIR1283-1, MIR519C, MIR520E, MIR519E, MIR515-1, MIR515-2, MIR519A2, MIR516A2, MIR518A1, MIR518D, MIR1283-2, MIR1323, MIR498, MIR512-2, MIR512-1, TBC1D17, MIR4750, U2AF2, NLRP9, FLT3LG, PIH1D1, ALDH16A1,
MIR150, SNORD32A, SNORD34, SNORD33, RPL13A, RPS11, SNORD35A, SNORD35B, FCGRT, DKKL1, LILRA5, SLC17A7, GFY, PTH2, CD37, TEAD2, KCNJ14, CYTH2, LENEP, FLAD1, GBA1, LCE2C, VANGL2, DPM3, SLC50A1,
NTN5, DBP, CA11, SPHK2, RPL18, MIR4324, LMTK3, SLC6A16, SMIM17, ZNF470, ZNF71, LMNA, GBA1LP, HSD17B14, BCAT2, SIGLEC16, FUZ, MED25, ADAR, GP6, TSKS, AP2A1, LILRB4, DPRX, MIR517B,
MIR520G, MIR520D, AKT1S1, KASH5, SYNGR4, KDELR1, TNNT1, KPLCE, SPACA4, SACK1E, GALP, ZNF835, ZFP28, SYT3, LRRC4B, ASPDH, JOSD2, EMC10, NR1H2, POLD1, GARIN5A, SPIB, KCNC3, NAPSA, NAPSB,
MYH14, ZIM2, PEG3-AS1, PEG3, MIMT1, SIGLEC11, ZNF845, BIRC8, FAM90A27P, VN1R4, NLRP5, NLRP8, PLEKHA4, PPP1R15A, KCNA7, NTF4, LIN7B, CGB8, CGB5, CGB7, CGB1, CGB2, SNAR-G1, SNAR-G2, CGB3,
LHB, SNRNP70, RUVBL2, C19orf73, PNKP, TULP2, CACNG7, CACNG8, MIR935, ZNF813, TAS2R46, KCNN3, ZSCAN5B, ZNF787, ZNF444, ZSCAN5A, TPM3P9, ZNF582-DT, ZNF583, ZNF667-AS1, ZNF471, SULT2B1, TPBGL, MIR326, SNORD15B,
SNORD15A, KLHL35, RPS3, MYBPC2, SNAR-D, SNAR-B2, SNAR-B1, IZUMO2, ZNF808, CLEC11A, GPR32, SNORD88C, ZNF347, VN1R2, OR2AT4, MIR4696, LIPT2, S100A9, FTL, ZNF473, GYS1, DHDH, ZNF765, RPS9, LOC284379,
STARD10, MIR4692, ARAP1, ATG16L2, MIR4754, ZNF497, A1BG-AS1, A1BG, ZNF837, ZNF749, ZNF17, VN1R1, ZSCAN22, ZNF542P, ARRB1, ZNF667, GDPD5, SLCO2B1, ZNF320, ZNF321P, ERVV-2, ZNF701, ZNF137P, ZNF611, ZNF600,
ZNF534, SHANK1, C19orf81, SNORD88A, SNORD88B, ACP4, C19orf48P, POLD3, ZNF610, ZNF880, MIR643, ZNF528, KCNE3, KLK3, ZNF836, ZNF616, PPP2R1A, ZNF677, ZNF665, SERPINH1, MOGAT2, KIR3DL3, RNF169, AURKC, ZNF805,
ZNF460, ATF5, NUCB1, ZNF331, ZNF175, LINC01530, CEACAM18, SIGLEC8, SIGLEC6, LOC283214, SIGLEC9, SIGLEC7, GRWD1, KLK5, SIGLEC17P, KLK8, KLK9, KLK12, KLK10, KLK11, KLK14, CD33, IGLON5, SIGLECL1, KLK13,
CTU1, KLKP1, KLK4, CLDND2, C19orf84, VSIG10L, ETFB, NKG7, LIM2, SIGLEC10, LOC100129083, CD244, HAS1, MIR125A, MIR99B, MIRLET7E, SPACA6, FPR1, FPR2, WNT11, UCP2, UCP3, DNAJB13, COA4, MRPL48,
P4HA3, RPS5, ZNF304, TRAPPC2B, ZNF547, ZNF543, ZNF548, ZNF772, TRPM4, ZNF761, SPCS2, ZNF416, ZIK1, ZNF134, ZNF530, ZNF550, ZNF549, ZNF586, FKBP1AP1, ZNF776, ERVV-1, LOC646862, HRC, ZNF584, ZNF256,
NEU3, DGAT2, PGM2L1, TMEM277P, KLK1, ZNF480, ZNF766, ZNF415, ZNF160, MAP6, ZNF614, ZNF613, ZNF432, ZNF350, ZNF615, CHRDL2, ZIM3, DUXA, ZNF264, BAX, PPFIA3, ZNF324B, ZNF446, SLC27A5, KLK6,
KLK7, GRIN2D, INTS3, ZNF649, RDH13, P2RY6, RELT, FAM168A, PLEKHB1, PPME1, ABCG2, ZNF525, ZNF578, ZNF8, ZNF211, XRRA1, ZSCAN4, ZNF773, ZNF671, ZNF274, ZNF816-ZNF321P, ZNF816, ZNF702P, KCTD21, SNAR-F,
USP29, KCTD14, UBE2Q2P2, ZNF473CR, OMP, CLNS1A, ZNF324, THAP12, AAMDC, INTS4, C2CD3, CD48, GDPD4, ZNF577, ARHGEF17, P2RY2, PAAF1, ZNF544, ZNF587, ZNF154, ZNF551, ZNF552, ZNF582, ZSCAN1, C19orf18,
LOC100128398, THRSP, ALG8, NDUFC2-KCTD14, NDUFC2, ZNF418, B3GNT6, AQP11, RSF1, FCHSD2, ABR, TSKU, FPR3, MYO7A, RAB6A, ZNF468, ZNF587B, ZNF606, ZNF814, ZNF417, ZBTB45, UVRAG, CAPN5, KIR2DL1, EMSY,
SIGLEC12, VRK3, NLRP11, ZNF329, GAB2, ZNF135, ZSCAN18, ZNF419, SPATA31C1, ZNF83, ZNF841, GUCY2EP, LRRC32, RFPL4A, NARS2, USP35, PAK1, PRKCG, ACER3, SLC22A23, FUT2BP, TMEM26, XG, CHAT, RTKN2,
DLG5-AS1, MIR708, COMTD1, VDAC2, SAMD8, EGR2, ADO, MIR5579, RPS24, POLR3A, MAPK8, HERC4, SIRT1, DNAJC12, PBLD, HNRNPH3, ATOH7, SUPV3L1, SRGN, VPS26A, EMX2, EMX2OS, TRIM28, FAM181B, MIR3941,
PLEKHA1, ARMS2, NSMCE4A, ATE1, PARG, MYOZ1, MRPS16, DNAJC9, PLA2G12B, OIT3, P4HA1, ECD, NUDT13, FAM149B1, CCDC90B, TARP, DDIAS, SNORA70E, CABCOCO1, DUSP13B, NRBF2, NEUROG3, FAM241B, NANOS1, FAM204A,
PRLHR, TACR2, LINC00856, TIAL1, BAG3, SNORD98, CCAR1, INPP5F, MIR4682, MCMBP, OGDHL, C10orf53, DDX21, CFAP58, KIFBP, CDK1, MIR4676, ZNF28, MIR4482, GSTO1, MIR609, MIR936, COL17A1, SFR1, SLK,
PDZD8, DNA2, SLC25A16, ANXA2P3, DMBT1L1, HK1, CHMP2A, UBE2M, DNAJC9-AS1, C10orf88, FAM24A, BTBD16, MIR4294, RPL13AP5, LRRC18, FAM24B, LOC399815, PGBD3, DRGX, SLC18A3, MRLN, C10orf71, SYNPO2L, MSS51, USP54,
DAP3, TMEM273, FAM170B, VSTM4, PRCP, PLAU, C10orf55, PCF11, ANKRD42, RAB30-DT, RAB30, MSTO2P, NDUFB8, HIF1AN, WNT8B, SLF2, KAZALD1, TWNK, MRPL43, SFXN3, MIR608, PDZD7, LZTS2, SEMA4G, ZNF503-AS1,
SNORA19, DUSP29, MIR4300, TYSND1, SAR1A, DDX50, MACROH2A2, PRDX3, LINC01553, RAB11FIP2, PPIF, AIFM2, TET1, SEC23IP, ZWINT, SPMIP5, PNLIP, PNLIPRP1, PNLIPRP2, PNLIPRP3, CCDC172, VAX1, MIR3663, FAM133CP, CISD1,
INA, PCGF6, AGAP5, DNAJB12, DDIT4, MIR3924, CFAP43, SEC31B, C10orf120, MYPN, PLAC9, TMEM254, ZSWIM8-AS1, NDST2, IKZF5, PSTK, CFAP70, CUZD1, TACC2, FAM24B-CUZD1, ERCC6, CLDN5, LINC00895, STN1, FAM170B-AS1,
MIR548D2, MIR548AA2, MBL1P, FUT2, SNORA12, CHUK, BLOC1S2, CWF19L1, OLMALINC, SCD, ZNF503-AS2, ZNF503, EIF3A, DLG5, KIR3DL2, NPFFR1, SFXN4, MIR4681, DENND10, CACUL1, MCU, KCNIP2-AS1, KCNIP2, HPS6, MIR3158-1,
MIR3158-2, OGA, FGF8, NPM3, POLL, FBXW4, DPCD, LRRC74BNL, P2RX6, SERPIND1, ENO4, HSPA12A, MIR2110, TDRD1, MIR4483, PLEKHS1, TFAM, DCLRE1A, NHLRC2, ADRB1, CASP7, DKK1, CALHM3, NEURL1, RPEL1,
NT5C2, ANAPC16, TAF5, WDR11, MICU1, MIR1307, RUFY2, ATP5MK, POM121L4P, P2RX6P, SLC7A4, MTRNR2L5, SGPL1, PCBD1, GP1BB, SEPTIN5, SEPT5-GP1BB, BUB3, HMX2, CAMK2G, ADRA2A, RPL13AP6, MIR4680, BBIP1, PDCD4-AS1,
WDFY4, SLC2A9, SMNDC1, ANXA7, PHYHIPL, PPP3CB, RHOBTB1, LBX1-AS1, LBX1, UFD1, TLX1NB, TLX1, UNC5B-AS1, SLC29A3, NKX2-3, SLC25A28, ERLIN1, PKD2L1, CUTC, MZF1, PPA1, PRF1, NODAL, EIF4EBP2, EED,
SLC18A2, PEX26, HIKESHI, TUBA8, MBL2, CCDC81, POFUT4, CHCHD1, ZSWIM8, VSIR, GPAM, DYDC2, DYDC1, ATP1A4, SNAP29, ADD3-AS1, CRKL, SFTPA2, UBE2D1, ACTR1A, PRKG1-AS1, SHTN1, AS3MT, KCNK18, CYP17A1,
HABP2, TRUB1, FHIP2A, IPMK, R3HCC1L, CNNM1, MIR1287, MIR4685, HPS1, VWA2, GOT1, OAT, ABRAXAS2, TMEM191A, LRRC74B, REEP3, WDR11-DT, TEX36-AS1, TBX1, GPR26, SH3PXD2A-AS1, AP3M1, ADD3, C22orf39, MRPL40,
BTRC, DGCR6L, MIR1286, SMC3, RTN4R, HKDC1, AIFM3, DUSP5, NUP62, IL4I1, ENTPD7, COX15, KLHL22, CPN1, DNMBP-AS1, PAX2, KLK2, LOC100131691, PSAP, PALD1, XPNPEP1, TSPAN15, MIR146B, ANKRD62P1-PARP4P3, NOLC1,
PPRC1, LDB1, TSSK2, ESS2, ELOVL3, PRXL2A, THAP7-AS1, PITX3, SEC24C, GLUD1P3, BMS1P4, HIC2, GFRA1, SUFU, ZDHHC6, BORCS7-ASMT, BORCS7, NRAP, PYROXD2, CHST3, PDCD4, CNNM2, ASCC1, SPOCK2, NKX1-2,
EEF1AKMT2, FAM53B, A1CF, FLJ37035, TEX36, MMP21, LOC283038, EDRF1, CFHR4, MIR548AL, SHOC2, HMX3, ZRANB1, ACADSB, ASAH2B, MIR4761, MIR4296, CHST15, ZNF74, SFTPD, CCDC89, ZMIZ1-AS1, PRSS23, NUTM2A, FAM13C,
GRM5-AS1, TBATA, KAT6B, LCOR, ABCC2, CENPBD2P, C10orf95-AS1, C10orf95, PICALM, MIR648, FLJ41941, NFKB2, PSD, FBXL15, CUEDC2, TCTN3, SLC68A1, ARID5B, DGCR11, ARMH3, GSC2, CC2D2B, ENTPD1, SUGCT, ANKRD2,
C10orf62, UBTD1, UROS, ARL3, SFXN2, MIR4484, BCCIP, ZCCHC24, BLNK, GOLGA7B, MARVELD1, CRTAC1, VCL, MED15, CTSC, FZD4, OR7E2P, KIR2DL4, LINC00857, SLC16A9, NAALAD2, FGFR2, CHORDC1, CREBZF, TMEM126A,
TMEM126B, THAP7, LZTR1, CDC45, FOLH1B, TSPAN14, MIR3157, ZNF518A, CCNJ, FRAT1, FRAT2, SCARF2, CECR2, DNMBP, ATP6V1E1, FAM76B, OR51A7, CEP57, JMJD1C-AS1, ACSL5, DGCR5, HSFY1P1, MIR4295, CYP2C8, ACSM6,
MIR3198-1, MORN4, EXOSC1, PGAM1, HOGA1, ZDHHC16, CECR3, LOC642361, TECTB, TRIM8, DHX32, DNTT, OPALIN, AVPI1, PI4K2A, GSTO2, LOC100506368, TMEM254-AS1, LOC284865, LINC00896, CPXM2, LILRB3, CCDC6, MIR4490, COMT,
SYTL2, MIR185, SLIT1-AS1, IZUMO1R, TRIM64, PIPSL, SLC35G1, STOX1, JRKL, HEPHL1, MIR1260B, VSTM5, MED17, CCDC82, PIWIL4, MIR1296, SLC36A4, MICAL3, RGS10, ALDH18A1, HDHD5-AS1, CYP26A1, HHEX, TMEM121B, LILRA6,
BID, BICC1, CCT8L2, MMS19, GBF1, CCDC186, WBP1L, AFAP1L2, SFRP5, ZFYVE27, MTNR1B, CEP55, PLCE1-AS1, TM9SF3, RAB38, TRIM77, ZDHHC8, LOC388849, TRMT2A, RANBP1, MIR3618, ADA2, TMEM135, TMEM191C, MARCHF5,
MARK2P9, CYP26C1, UNC5B, FRA10AC1, KDM4D, CWC15, KDM4E, SRSF8, SNORA8, SNORA1, SNORA32, SNORA18, MIR1304, SNORA40, TAF1D, SCARNA9, SNORA25, SNORD6, SNORD5, ANKRD49, MRE11, GPR83, C11orf97, PANX1, ARHGAP19,
NPS, IL17RA, RRP12, MAT1A, DGCR2, TBC1D12, ZNF365, UBE2L3, NOC3L, CLRN3, MIR1306, CECR7, TXNRD2, INSYN2A, TNKS2, FGFBP3, NUDT9P1, PPP1R3C, BTAF1, C10orf105, EXOC6, HELLS, CPEB3, SH2D4B, LGI1,
COL13A1, CEP295, BKGD, FOXI2, HDHD5, CYP2C9, BCL2L13, PDLIM1
